Set: ICD10 other cataract H26
Species: Homo sapiens
Database: Enrichr library UK Biobank GWAS v1
Set type: genes mapped to variants associated with a trait
Resource: https://www.ukbiobank.ac.uk/tag/gwas/

Genes (13):
CASP7, EGFLAM, EIF4E3, ELAVL4, IGFBP3, NPLOC4, NXPH1, SCGB1C1, SLAIN1, SLC24A3, SOX2, TPCN2, WWP2
